meiotic sister chromatid cohesion
Candida dubliniensis CD36, Gene Ontology annotations

The cell cycle process in which sister chromatids of a replicated chromosome are joined along the entire length of the chromosome during meiosis.

Identifier: GO:0051177
Parent terms: is a sister chromatid cohesion
Child terms with annotated genes: maintenance of meiotic sister chromatid cohesion (4); meiotic sister chromatid cohesion, centromeric (4)
Aspect: biological process
Evidence codes: IEA electronic annotation

Genes annotated directly (1):
- RAD32 (DNA-directed DNA polymerase eta): acts upstream of or within, IEA

Further genes annotated to more specific terms (4):
- BUB1 (protein kinase)
- CDC5 (polo kinase)
- PPH21 (phosphoprotein phosphatase 2A catalytic subunit)
- TPD3 (protein phosphatase 2A structural subunit)
